volume-sensitive anion channel activity
Gallus gallus, Gene Ontology annotations

Enables the transmembrane transfer of a monoatomic anion by a volume-sensitive channel. A volume-sensitive channel is a channel that responds to changes in the volume of a cell.

Identifier: GO:0005225
Parent terms: is a monoatomic anion channel activity
Child terms with annotated genes: volume-sensitive chloride channel activity (1)
Aspect: molecular function
Evidence codes: IBA biological aspect of ancestor; IEA electronic annotation

Genes annotated directly (3):
- LOC107056693 (uncharacterized LOC107056693): contributes to, IEA | enables, IBA
- LRRC8A (leucine rich repeat containing 8 VRAC subunit A): enables, IBA; IEA
- LRRC8D (leucine rich repeat containing 8 family member D): enables, IBA; IEA

Further genes annotated to more specific terms (1):
- TTYH3 (tweety family member 3)
